# farnesylated

Organism: Homo sapiens
Source: Harmonizome dataset GeneRIF Biological Term Annotations
Set type: biological term
Association: gene-biological term associations from literature-supported statements describing functions of genes
Measurement: association by literature curation

Genes (18):
- ABCD2 (ATP binding cassette subfamily D member 2)
- ABCD3 (ATP binding cassette subfamily D member 3)
- AIPL1 (AIP like 1 HSP90 co-chaperone)
- ARL2 (ARF like GTPase 2)
- ARL3 (ARF like GTPase 3)
- BRAF (B-Raf proto-oncogene, serine/threonine kinase)
- CENPF (centromere protein F)
- EMD (emerin)
- HRAS (HRas proto-oncogene, GTPase)
- LMNA (lamin A/C)
- PEX19 (peroxisomal biogenesis factor 19)
- RAF1 (Raf-1 proto-oncogene, serine/threonine kinase)
- RASGRF1 (Ras protein specific guanine nucleotide releasing factor 1)
- RASGRF2 (Ras protein specific guanine nucleotide releasing factor 2)
- RCE1 (Ras converting CAAX endopeptidase 1)
- RRAS2 (RAS related 2)
- SUN1 (Sad1 and UNC84 domain containing 1)
- ZMPSTE24 (zinc metallopeptidase STE24)
